Prosthesis Failure
Homo sapiens, Harmonizome dataset HuGE Navigator Gene-Phenotype Associations

Set type: phenotype
Association: gene-phenotype associations by automated GWAS curation
Measurement: genetic association by text-mining

Genes (27):
BCL2 CALCA CYP2C19 GNAS GP1BA IFNG IL10 IL12B IL1A IL1B IL1R1 IL1RN IL2 IL4 IL4R IL6 ITGA2 ITGA2B ITGB3 MBL2 MMP1 P2RX7 TGFB1 TNF TNFRSF11A
TNFRSF11B TNFSF11
